# Epicardial cell, Heart muscle

Organism: Mus musculus
Source: CellMarker 2.0
Tissue: Heart muscle
Condition: normal

Marker genes (12):
- Anxa8 (annexin A8): experiment (PMID 31216470)
- Bnc1 (basonuclin zinc finger protein 1): experiment (PMID 31216470)
- Gata5 (GATA binding protein 5): experiment (PMID 31216470)
- Gpm6a (glycoprotein m6a): experiment (PMID 31216470)
- Krt19 (keratin 19): experiment (PMID 31216470)
- Krt8 (keratin 8): experiment (PMID 31216470)
- Msln (mesothelin): experiment (PMID 33296652)
- Myrf (myelin regulatory factor): experiment (PMID 31216470)
- Tbx18 (T-box18): experiment (PMID 31216470)
- Tcf21 (transcription factor 21): experiment (PMID 31216470)
- Upk1b (uroplakin 1B): experiment (PMID 31216470)
- Wt1 (WT1 transcription factor): experiment (PMID 31216470)

Cell Ontology: CL:1000309
Papers: Rational Reprogramming of Cellular States by Combinatorial Perturbation. Cell reports 2019 (PMID 31216470) | Cell-Type-Specific Gene Regulatory Networks Underlying Murine Neonatal Heart Regeneration at Single-Cell Resolution. Cell reports 2020 (PMID 33296652)
